Organism: Drosophila melanogaster
Source: Gene Ontology annotations
Aspect: biological process
Evidence codes: NAS non-traceable author statement

Genes annotated directly (11):
- DCTN1-p150 (Dynactin 1, p150 subunit): involved in, NAS PMID:22726940
- Dred (Dctn1-related): involved in, NAS PMID:22726940
- DCTN6-p27 (Dynactin 6, p27 subunit): involved in, NAS PMID:22726940
- cpa (capping protein alpha): involved in, NAS PMID:22726940
- DCTN2-p50 (Dynactin 2, p50 subunit): involved in, NAS PMID:22726940
- cpb (capping protein beta): involved in, NAS PMID:22726940
- Arp10 (Actin-related protein 10): involved in, NAS PMID:22726940
- DCTN5-p25 (Dynactin 5, p25 subunit): involved in, NAS PMID:22726940
- DCTN3-p24 (Dynactin 3, p24 subunit): involved in, NAS PMID:22726940
- DCTN4-p62 (Dynactin 4, p62 subunit): involved in, NAS PMID:22726940
- Arp1 (Actin-related protein 1): involved in, NAS PMID:22726940

Complexes and other annotated entities (1):
- Dynactin complex: involved in, NAS PMID:22726940

GO term: dynein-driven meiotic oscillatory nuclear movement
Oscillatory movement of the nucleus involved in meiosis I. This oscillatory movement is led by an astral microtubule array emanating from the spindle pole body, and driven by the microtubule motor cytoplasmic dynein.
Identifier: GO:0030989
Synonyms: HNM; horsetail movement; horsetail nuclear movement
Parent terms: is a nuclear migration along microtubule; is a meiotic cell cycle process; part of meiosis I
